Organism: Homo sapiens
Source: GenCC gene-disease validity submissions

Genes (1):
- GPR179 (G protein-coupled receptor 179): strong (autosomal recessive, Labcorp Genetics (formerly Invitae)) PMID:22325361 PMID:22325362; definitive (autosomal recessive, G2P); strong (autosomal recessive, PanelApp Australia) PMID:22325361

Disease: congenital stationary night blindness 1E
Identifier: MONDO:0013807
